# macrophage colony-stimulating factor receptor binding (GO:0005157)

Organism: Mus musculus
Source: miEAA, GO Annotations indirect mature

microRNAs (9):
- mmu-miR-384-5p
- mmu-miR-30d-5p
- mmu-miR-30c-5p
- mmu-miR-30e-5p
- mmu-miR-30b-5p
- mmu-miR-129-5p
- mmu-miR-3108-5p
- mmu-miR-30a-5p
- mmu-miR-504-5p
